# FATZ binding

Organism: Gallus gallus
Source: Gene Ontology annotations
Aspect: molecular function
Evidence codes: IEA electronic annotation

Binding to a member of the FATZ family of proteins, filamin-, actinin-, and telethonin-binding proteins of the Z-disc of striated muscle. FATZ proteins are located in the Z-disc of the sarcomere and are involved in a complex network of interactions with other Z-band components.

Genes annotated directly (3):
- MYOZ1 (myozenin 1): enables, IEA
- ACTN2 (actinin alpha 2): enables, IEA
- TCAP (titin-cap): enables, IEA

Identifier: GO:0051373
Synonyms: calsarcin 1 binding; calsarcin 2 binding; calsarcin 3 binding; calsarcin binding; FATZ 1 binding; FATZ 2 binding
Parent terms: is a cytoskeletal protein binding
